Organism: Homo sapiens
Source: Harmonizome dataset HMDB Metabolites of Enzymes
Set type: metabolite
Association: protein-metabolite associations by manual literature curation
Measurement: association by literature curation

Genes (8):
- SLC6A2 (solute carrier family 6 member 2)
- CYP2C9 (cytochrome P450 family 2 subfamily C member 9)
- SLC6A4 (solute carrier family 6 member 4)
- MAOB (monoamine oxidase B)
- CYP2D6 (cytochrome P450 family 2 subfamily D member 6 (gene/pseudogene))
- MAOA (monoamine oxidase A)
- SLC6A3 (solute carrier family 6 member 3)
- CYP1A2 (cytochrome P450 family 1 subfamily A member 2)

Gene list: Phentermine
A primary amine that has formula C10H15N. (Chemical Entities of Biological Interest Ontology, CHEBI_8080)
Link: http://www.hmdb.ca/metabolites/HMDB14337
